# lens epithelium

Organism: Danio rerio
Source: FishEnrichr library Phenotype GeneRIF
Set type: genes linked to the term through PubMed papers that mention both

Genes (11):
cdh1, cdh2, dnmt1, fn1a, itga5, lama1, p4ha2, pax6b, ptk2ab, tp63, uhrf1
